215 min post first-cleavage Ce
Caenorhabditis elegans, WormBase development annotations

The time period encompassing the 215th minute post first cleavage at 20 Centigrade with respect to Sulston's lineage tree.

Identifier: WBls:0000326
Parent terms: is a occurrent; is a C. elegans life stage occurring during gastrulation; part of gastrulating embryo Ce

Genes expressed at this stage: WBPaper00040986 (109):
alr-1 aptf-4 attf-2 attf-4 B0310.2 C25D7.10 C50F7.5 cdc-5L ceh-16 ceh-21 ceh-27 ceh-36 ceh-41 ceh-43 ceh-6 cep-1 cnd-1 cwn-1 dhhc-10 die-1 dmd-4 dpl-1 dpy-31 dsl-1 eef-1A.1
egl-27 egl-5 elt-1 elt-2 elt-6 eor-1 F16B12.6 F21D5.9 fkh-4 gadr-1 glp-1 his-72 hlh-1 hlh-16 hlh-26 hlh-3 hmg-1.2 hnd-1 irx-1 isw-1 lgmn-1 lin-1 lin-11 lin-13 lin-26
lin-32 lin-39 lir-2 lsy-27 mab-5 madf-10 mel-28 mep-1 mir-57 mml-1 mnm-2 moe-3 myrf-2 nfyb-1 nhr-171 nhr-2 nhr-23 nhr-25 nhr-49 nhr-57 nhr-67 nhr-68 nhr-69 nhr-79 nob-1
pal-1 pax-3 pbrm-1 pes-1 pgp-2 pgp-3 pha-4 pros-1 R144.3 rad-54.L2 rbm-26 ref-1 ref-2 saeg-2 sdz-28 sdz-38 skr-8 sma-9 sup-37 swsn-7 T22C8.3 tbx-11 tbx-35 tbx-37 tbx-38
tbx-8 tbx-9 tlp-1 tps-2 ttx-3 unc-130 vab-7 zip-8 zip-9
